Gene list: PMC9279158-41588 2022 1100 MOESM3 ESM.xlsx-Supplementary Table 8-Loboda EMT UP
Species: Homo sapiens
Database: Enrichr library Rummagene signatures
Study: PMC9279158
Set type: gene sets mined from supplementary tables of open-access papers
Resource: https://rummagene.com/

Labelled up (150):
ADAM23, ADAMTS1, AFF3, AK5, AKAP12, ALPK2, ANGPTL2, ANKRD1, ANTXR1, ANXA6, AOX1, AP1S2, ARMCX1, ATP8B2, ATP8B3, AXL, BDNF, BICC1, BMERB1, BNC2, C1S, CAP2, CAVIN1, CCL2, CCN2,
CDH11, CDH2, CDH4, CHN1, CLDN11, CLIP3, CMTM3, COL12A1, COL1A2, COL3A1, COL4A1, COL5A1, COL5A2, COL6A1, COLGALT2, CPA4, CYBRD1, DAB2, DIO2, DKK3, DLC1, DOCK10, DPYSL3, EDIL3, ELOVL2,
EML1, EMP3, EPB41L5, EPDR1, EVI2A, F2R, FAM171A1, FAT4, FBN1, FGF2, FGF5, FGFR1, FHL1, FLRT2, FSTL1, GFPT2, GLIPR1, GLIPR2, GNB4, GNG11, GPC6, GPR176, GREM1, GSDME, HAS2,
HEG1, HS3ST3A1, HTRA1, IGFBP7, IL13RA2, JAM3, KIRREL1, LAMA4, LGALS1, LHFPL6, LIX1L, LOX, MAP1B, MMP2, MRAS, MSRB3, NAP1L3, NAV3, NDN, NEGR1, NEXN, NID1, NRG1, NUDT10, NUDT11,
P3H2, PAPPA, PDE7B, PLAGL1, PMP22, PNMA2, POPDC1, POPDC3, POSTN, PRKD1, PRR16, PTGIS, PTX3, RBM24, RBMS3, RBPMS2, RECK, RFLNB, RFTN1, SERPINE1, SIRPA, SLC2A14, SLC2A3, SLC47A1, SLC47A2,
SPARC, SRGN, SRPX, ST3GAL2, SUSD5, SYDE1, TBXA2R, TCF4, TGFB2, TMEM158, TMEM47, TNFRSF19, TRPA1, TTC28, TTLL7, TUB, TUBA1A, UCHL1, VIM, WIPF1, WNT5B, ZCCHC24, ZEB1, ZEB2, ZFPM2
